Hypogonadiotropic Hypogonadism
Homo sapiens, Harmonizome dataset DisGeNET Gene-Disease Associations

Link: https://www.disgenet.org/browser/0/1/0/C3540450
Set type: disease
Association: gene-disease associations curated from genetic association studies
Measurement: genetic association by data aggregation from genome-wide association and other genetic association studies

Genes (21):
WDR11, MACROD2, HS6ST1, CHD7, DUSP6, FEZF1, IL17RD, FLRT3, TAC3, KISS1R, PROKR2, PROK2, NSMF, FGF8, FGFR1, SEC23B, SPRY4, TACR3, FGF17, SEMA3A, KISS1
